Organism: Rattus norvegicus
Source: Gene Ontology annotations
Aspect: biological process
Evidence codes: IMP mutant phenotype; ISO sequence orthology

Genes annotated directly (5):
- Itga1 (integrin subunit alpha 1): acts upstream of or within, ISO
- Jam2 (junctional adhesion molecule 2): involved in, ISO
- Tnf (tumor necrosis factor): acts upstream of or within, ISO
- Itgb2 (integrin subunit beta 2): acts upstream of or within, ISO | involved in, IMP PMID:10363598
- Itgam (integrin subunit alpha M): acts upstream of or within, ISO

Further genes annotated to more specific terms (37):
Sell Crkl Itgb1 Golph3 Selp Ccr2 Gcnt1 Ccl2 Lep Itga4 Ccl5 Cd177 Spn Icam1 Itgb7 F11r Add2 Itgal Cd99l2 Pecam1 Rock1 Selplg Trim55 Ext1 Sele
Crk Trem1 Madcam1 Prtn3 Sirpa Chst4 Fer Jaml Vcam1 Podxl2 Cx3cr1 Cd99

GO term: cellular extravasation
The migration of a leukocyte from the blood vessels into the surrounding tissue.
Identifier: GO:0045123
Synonyms: immune cell cellular extravasation; leucocyte cellular extravasation; leukocyte cellular extravasation; transendothelial leukocyte migration
Parent terms: is a leukocyte migration
Child terms with annotated genes: monocyte extravasation (4); leukocyte tethering or rolling (21); leukocyte adhesive activation (1); diapedesis (8); neutrophil extravasation (5); T cell extravasation (8)
